Organism: Homo sapiens
Source: Harmonizome dataset GO Biological Process Annotations 2023
Set type: biological process
Association: gene-biological process associations from curated gene annotations
Measurement: association by literature curation

Genes (96):
- ACVR1 (activin A receptor type 1)
- ACVR1B (activin A receptor type 1B)
- ACVR2A (activin A receptor type 2A)
- ACVR2B (activin A receptor type 2B)
- ACVRL1 (activin A receptor like type 1)
- ADAM17 (ADAM metallopeptidase domain 17)
- ARK2C (arkadia (RNF111) C-terminal like ring finger ubiquitin ligase 2C)
- BMP10 (bone morphogenetic protein 10)
- BMP15 (bone morphogenetic protein 15)
- BMP2 (bone morphogenetic protein 2)
- BMP3 (bone morphogenetic protein 3)
- BMP4 (bone morphogenetic protein 4)
- BMP5 (bone morphogenetic protein 5)
- BMP6 (bone morphogenetic protein 6)
- BMP7 (bone morphogenetic protein 7)
- BMP8A (bone morphogenetic protein 8a)
- BMP8B (bone morphogenetic protein 8b)
- BMPR1A (bone morphogenetic protein receptor type 1A)
- BMPR2 (bone morphogenetic protein receptor type 2)
- CCNA2 (cyclin A2)
- CDH5 (cadherin 5)
- CDKN1C (cyclin dependent kinase inhibitor 1C)
- CDKN2B (cyclin dependent kinase inhibitor 2B)
- CITED1 (Cbp/p300 interacting transactivator with ED-rich tail 1)
- CITED2 (Cbp/p300 interacting transactivator with ED-rich tail 2)
- CRB2 (crumbs cell polarity complex component 2)
- CREBBP (CREB binding lysine acetyltransferase)
- CSNK2B (casein kinase 2 beta)
- DAB2 (DAB adaptor protein 2)
- ELAPOR2 (endosome-lysosome associated apoptosis and autophagy regulator family member 2)
- ENG (endoglin)
- EP300 (EP300 lysine acetyltransferase)
- FBXL15 (F-box and leucine rich repeat protein 15)
- FLCN (folliculin)
- FOXD1 (forkhead box D1)
- GDF1 (growth differentiation factor 1)
- GDF10 (growth differentiation factor 10)
- GDF11 (growth differentiation factor 11)
- GDF15 (growth differentiation factor 15)
- GDF2 (growth differentiation factor 2)
- GDF3 (growth differentiation factor 3)
- GDF5 (growth differentiation factor 5)
- GDF6 (growth differentiation factor 6)
- GDF7 (growth differentiation factor 7)
- GDF9 (growth differentiation factor 9)
- GIPC1 (GIPC PDZ domain containing family member 1)
- HES5 (hes family bHLH transcription factor 5)
- HFE (homeostatic iron regulator)
- HIPK2 (homeodomain interacting protein kinase 2)
- HSP90AB1 (heat shock protein 90 alpha family class B member 1)
- ING2 (inhibitor of growth family member 2)
- INHA (inhibin subunit alpha)
- INHBA (inhibin subunit beta A)
- INHBB (inhibin subunit beta B)
- INHBC (inhibin subunit beta C)
- INHBE (inhibin subunit beta E)
- JAK2 (Janus kinase 2)
- KCP (kielin cysteine rich BMP regulator)
- KIAA0319 (KIAA0319)
- LEFTY1 (left-right determination factor 1)
- LEFTY2 (left-right determination factor 2)
- LRG1 (leucine rich alpha-2-glycoprotein 1)
- MEN1 (menin 1)
- MSTN (myostatin)
- NODAL (nodal growth differentiation factor)
- NOTCH1 (notch receptor 1)
- NUMA1 (nuclear mitotic apparatus protein 1)
- NUP93 (nucleoporin 93)
- PPARG (peroxisome proliferator activated receptor gamma)
- RBPJ (recombination signal binding protein for immunoglobulin kappa J region)
- RBPMS (RNA binding protein, mRNA processing factor)
- RNF111 (ring finger protein 111)
- SCUBE3 (signal peptide, CUB domain and EGF like domain containing 3)
- SDCBP (syndecan binding protein)
- SH2B1 (SH2B adaptor protein 1)
- SLC2A10 (solute carrier family 2 member 10)
- SMAD2 (SMAD family member 2)
- SMAD4 (SMAD family member 4)
- SNW1 (SNW domain containing 1)
- SOX11 (SRY-box transcription factor 11)
- STK11 (serine/threonine kinase 11)
- SULF1 (sulfatase 1)
- TBX20 (T-box transcription factor 20)
- TGFB1 (transforming growth factor beta 1)
- TGFB1I1 (transforming growth factor beta 1 induced transcript 1)
- TGFB2 (transforming growth factor beta 2)
- TGFB3 (transforming growth factor beta 3)
- TGFBR1 (transforming growth factor beta receptor 1)
- TGFBR2 (transforming growth factor beta receptor 2)
- THBS1 (thrombospondin 1)
- TNXB (tenascin XB)
- TTK (TTK protein kinase)
- TWSG1 (twisted gastrulation BMP signaling modulator 1)
- UBE2O (ubiquitin conjugating enzyme E2 O)
- ZEB2 (zinc finger E-box binding homeobox 2)
- ZNF423 (zinc finger protein 423)

Gene list: positive regulation of transmembrane receptor protein serine/threonine kinase signaling pathway
Any process that increases the rate, frequency, or extent of the series of molecular signals generated as a consequence of a transmembrane receptor serine/threonine kinase binding to its physiological ligand. (Gene Ontology, GO_0090100)
Link: http://amigo.geneontology.org/amigo/term/GO_0090100
